amyotrophic lateral sclerosis type 5
Danio rerio, Alliance of Genome Resources disease annotations

An amyotrophic lateral sclerosis that has material basis in mutation in the SPG11 gene on chromosome 15q21.

Identifier: DOID:0060197
Synonyms: ALS5; amyotrophic lateral sclerosis 5; juvenile amyotrophic lateral sclerosis 5
Parent terms: is a Juvenile Amyotrophic Lateral Sclerosis
Evidence codes: IEA electronic annotation

Associated genes (1):
- spg11 (SPG11 vesicle trafficking associated, spatacsin): implicated via orthology, IEA based on SPG11 (Hsa)
